GO term: intracellular histidine homeostasis
Species: Candida parapsilosis CDC317
Database: Gene Ontology annotations
Description: A homeostatic process involved in the maintenance of a steady state level of histidine within a cell.
Identifier: GO:0090464
Synonyms: cellular histidine homeostasis; histidine homeostasis
Parent terms: is a intracellular amino acid homeostasis
Aspect: biological process
Evidence codes: IEA electronic annotation

Genes annotated directly (1):
- TFP1 (H(+)-transporting V1 sector ATPase subunit A): acts upstream of or within, IEA
